PD134839
Homo sapiens, Probes & Drugs

Targets (4):
- F10 (coagulation factor X): covalent
- PLG (plasminogen): biochemical pActivity 4.96
- PLAU (plasminogen activator, urokinase): covalent; biochemical pActivity 8.18
- PLAT (plasminogen activator, tissue type): biochemical pActivity 5.1
